Organism: Homo sapiens
Source: Harmonizome dataset DISEASES Text-mining Gene-Disease Association Evidence Scores 2025 (part 1 of 2)
Set type: disease
Association: gene-disease associations from automated text-mining of biomedical literature
Measurement: association by text-mining

Genes (4869):
INS, MOG, MFN2, ALB, NGF, GJB1, SCN9A, RNMT, IL6, MAG, TNF, SMN1, PMP22, SMN2, GDAP1, TRPV1, IL1B, BDNF, NEFL, CRP, CKM, CKB, CKMT2, CKMT1B, TAC1,
MBP, MUSK, CD4, TTR, MFN1, MPZL1, TRPA1, SCN10A, DNM1L, ELP1, DMD, AKR1B1, ACE, SCN4A, PNPLA6, WFS1, DOK7, AKT1, SCN11A, IL10, GFAP, IFNG, POLG, SH3TC2, RAPSN,
GPT, TGFB1, GDNF, MTMR2, CD8A, SOD1, IGF1, UCHL1, NFASC, GCG, CASP3, NEFH, FIS1, MTOR, GAPDH, CCL2, PXDN, TRPV4, PXDNL, AIF1, ACTB, COLQ, FIG4, CYCS, EGR2,
SNCA, DPP4, MYH14, TARDBP, NTF3, CSF3, BCL2, IFNB1, APP, DNAH8, PRX, CNTF, CNTNAP1, CHRNE, POMC, MGAM, DNM2, SI, FXN, SPG7, DPYSL5, NTRK1, TP53, PIK3CA, HSPB8,
OTOF, AGRN, ACHE, POU4F1, IL1A, TLR4, PIK3CG, PIK3CD, PIK3CB, OPA3, KIF21A, IL17A, SBF2, TRPM8, SPTLC1, JUN, PRTN3, MYOM2, ERBB2, RYR1, PPARGC1A, IL2, GLP1R, FGF2, PINK1,
PRICKLE3, IL4, SCN8A, CNTNAP2, MFF, AMPH, BIN1, SARM1, SIRT1, MYOC, CXCL8, CD19, PRICKLE4, NFKB1, KIF1A, PPARG, TWNK, SCN3A, C9orf72, AARS1, IGHMBP2, SYP, REN, SLC5A2, MPO,
GAP43, CACNA1A, SPAST, YARS1, LGI1, CNTN1, SPG11, MTM1, FGD4, LAMA2, TUBB3, ACE2, LMNA, HMOX1, LEP, EGFR, APOE, PRICKLE2, OPA1, IFNA1, SOX10, FMR1, MMP9, LITAF, SACS,
DMPK, KIF5A, CHAT, MAPT, P2RX3, GJB2, SETX, HTT, CLCN1, FUS, S100B, NGFR, EGF, EPO, ICAM1, GAD2, NF1, PRKN, CD274, RBFOX3, NTRK2, PTGS2, FRMD7, STAT3, FN1,
TTN, BAX, MAPK3, GPX3, INSR, HSPA4, CD68, EDN1, GPX7, PRICKLE1, GPX5, SORD, FOS, GPX2, GPX6, GPX8, KNG1, PTPRC, SLC2A4, MBNL1, AFG3L2, DAG1, CYP3A4, TFAM, APTX,
PNMA2, GAN, AGT, OPTN, HIF1A, SPTLC2, INF2, CREB1, OPRM1, PLP1, DYNC1H1, IL18, CTLA4, TH, UTRN, F2, F3, TDP1, CTNNB1, GSK3B, MYC, SCN1A, ENO2, NOS3, ANK1,
HSPB1, NTF4, NCAM1, NEFM, VCP, NFE2L2, RETREG1, PIK3C2A, NF2, ATP1A3, SLC12A6, BCHE, NMNAT2, B2M, NRG1, TNFRSF8, DYSF, CD34, ATF3, CSF2, PRKACG, PRKACA, ADIPOQ, CXCL10, PRKACB,
PIK3C3, ATXN2, ATP4A, ATP12A, VCAM1, CALM3, BSCL2, ITGAM, NLRP3, SIGMAR1, MARVELD1, PAX6, DCTN1, MIEF2, REEP1, NES, LIPN, CD38, ATL3, SOX1, IFNA2, ATXN3, NPY, ATXN7, CALML6,
CALML4, CALML5, PTEN, CXCL12, CALML3, SURF1, MYOD1, CACNA1B, OPN4, VDAC1, RHOA, GPT2, CACNA1H, SQSTM1, MSTN, GLA, HSPB3, NOS1, FGF7, CHRNA1, SST, GRIN2B, HLA-DRB1, GALC, CXCR4,
HDAC6, HSP90AA1, SLC1A2, PMP2, FGF8, PARP1, HSP90AB1, RBPMS, GJA1, AVP, KCNA3, THY1, SRC, HSPA5, NOTCH2NLC, GJC2, VAC14, TLR2, LRSAM1, YME1L1, EMD, CEP72, CCL5, FGF3, TMEM126A,
POLG2, SOD2, SBF1, CHRND, HDAC9, SCN5A, ESR1, MYOG, IFNA17, PPIG, C3, MIEF1, CASP1, TNFSF13B, FGF10, CCL3, CTNNA1, GFPT1, IL5, OMA1, FGF4, IFNA5, FGF17, IFNA4, IFNA6,
SCN2A, IFNA14, FGF5, IFNA13, GARS1, IFNA21, IFNA8, IFNA10, IFNA16, FOXP3, IFNA7, TRIM21, FGF9, PPARA, GNE, JAK2, FGF20, IRS1, CACNA1S, FGF18, FGF6, FGF16, FGF22, ACO2, MYD88,
PTH, HMGCR, SHH, PDE5A, BRAF, PECAM1, SOX2, PRL, ATL1, SYN1, DNM1, AGER, CTRL, BECN1, GSR, HSPB2, MPV17, KARS1, CCR2, BAG3, DLG4, CCNDBP1, PIEZO2, IL13, MBNL2,
NOTCH2NLA, MB, NPPB, CNBP, MAOB, LRP4, TRPV3, MYOT, GJB6, CDK5, KCNA2, RPE65, PDCD1, CX3CL1, ITPR1, CANX, MAP1B, RHO, TOMM20, TYMP, CAPN3, CASP9, SDC1, VIP, NMNAT1,
BCL2L1, SLC25A46, KIF1B, MTHFR, YARS2, DNAJC30, CAV3, CXCL13, GLDN, RFC1, CISD2, CCR5, KIT, PLAT, HMGB1, MME, OLIG2, PAX7, EIF2AK3, KDR, SLC1A3, CD86, FKRP, CP, MYH2,
PSEN1, BACE1, LGALS4, TACR1, PARK7, NAV1, ATM, PHOX2A, DENR, VWF, KCNJ10, LINGO1, CX3CR1, CNP, PDYN, GMPPB, ITIH4, ISL1, SPTLC3, SNAP25, NDUFS4, MAOA, KCNA1, FCGR3A, COX10,
BICD2, KRAS, MMP2, MBNL3, WDR36, RAB7A, AR, C19orf12, POU4F2, CYBB, DPAGT1, ELAVL4, CD40, AMY2A, DPP6, SLC6A3, CS, KEAP1, SLC2A2, LRRK2, ATF6, ABCB1, HADHA, TNFRSF1A, VAPB,
MAF, CHRNB1, TNFSF11, GSN, RCVRN, SIRT3, CAV1, NDRG1, H3-3B, MAPK8, TXN, CD44, SGCA, PRPS1, SERPINE1, NFKBIA, MAP2, GDAP1L1, SLC12A5, P2RX4, ARHGEF10, MORC2, CD80, H3C12, PNKP,
HARS1, PRKCG, CYP2C8, XBP1, SLC25A4, SLC2A1, SYT2, APOB, CASP8, LAMP1, FCGR3B, AARS2, ALS2, IGF1R, MYH7, ATXN10, SELE, CELF1, SMAD9, DNMT1, FOXO1, IGLON5, AIFM1, PLEK, MCU,
RHOT1, TRPV2, SLC52A2, PLEK2, CYP2D6, STAP2, CCL4, ANXA5, DPP10, PARL, CDC42, CHCHD10, TJP1, H3-4, NTRK3, H3-5, APOA1, H3C13, ALK, PGR, FGF13, DNAJB2, BTK, MTR, CCN2,
ALG14, SERPINC1, PIKFYVE, ATXN1, CDKN2A, HGF, COX4I1, TSPO, TPO, SGCG, HBA1, MYO7A, SLC17A6, DNTT, MECP2, ELN, SDHA, NOX4, LMNB1, SELENON, SPP1, GHRL, TOR1A, VANGL2, TBP,
HNRNPA1, IAPP, PLA2G6, GAL, HBA2, RRM2B, ABCA1, CYP3A5, SLC19A3, CD5, DES, SNAP29, FLNC, CCND1, MYH6, CD28, LSM2, ITPR3, CST3, SCIN, TSHR, LEPR, DARS2, FCGRT, TG,
FBXO32, SLC18A3, FOXO3, CXCL1, WNK1, ERVW-1, CD27, TBK1, CCK, STAT1, PRNP, ARTN, ERN1, GRM5, AAAS, GRIN2A, XDH, PLG, ATP7A, LOX, ZIC4, MYH3, RAB5A, IMMT, PJVK,
PVALB, GJC3, ADRB2, RPS6KB1, COMT, SPTBN4, BGLAP, SSB, DHTKD1, TGFB2, ATG5, OSCAR, ATP2A1, INA, NEB, GLB1, NQO1, CRYAB, UBQLN2, PLEC, OCLN, ULK1, AFP, BRCA1, UCP2,
CLDN5, TLR3, DPYSL2, PDGFRA, TLR9, DGUOK, SV2A, SLC5A7, ELAVL3, SEMA3A, TFRC, HTRA2, MYF5, GRM1, GAD1, RARS2, RYR2, TIMP1, TTPA, NPC1, FASLG, KCNQ2, CALB1, MAP1LC3B, CD40LG,
KLF4, ABCA4, MMP3, SCARB2, CHRNG, MARS2, IL15, SYN2, ATG7, AMY1B, POU5F1, RET, ARSA, STMN2, CNR1, NEUROD1, ANGPT1, AMY2B, TNFRSF11B, MARS1, ACTA1, GCK, CD36, ATOH7, ZFYVE26,
FAAH, ACO1, CEACAM5, WARS1, SEPTIN9, ABL1, CCT5, DUX4, PAX3, CD59, GLUL, ENG, TIMM8A, IL7, CDH17, FA2H, NOS2, C4A, PRPS1L1, SLC19A2, SSBP1, PANK2, AP1S1, SLC52A3, SMAD2,
SCARB1, TRIM8, TKT, TKTL2, GJB3, CFL2, PABPN1, CSF1, CYP2C9, GPR143, LRP5, LAMP2, TLR7, HSPA9, HCRT, CXCL9, HLA-B, AGFG1, LMNB2, FLT1, SYN3, TXNIP, CFTR, SYNE1, SIRT2,
HMBS, ATXN3L, PDGFRB, GRIA1, CRH, PRDM12, NECTIN4, TKTL1, SGCD, CALR, RAB11A, PENK, HDAC1, DNAJB1, NDUFB8, CYP1B1, RTN4, HINT1, GJA8, JAK1, DRP2, NDUFS2, HP, CNTN2, DDIT3,
DBH, CACNA1E, SLC17A7, DIAPH3, CD99, SLCO6A1, IKBKB, CADM1, SPTBN2, DICER1, AVIL, TNFRSF25, ITGAX, CD22, PNOC, CTSS, PSEN2, ASIC3, BNIP3, PRKCB, TREM2, CD52, SDHB, NDUFS3, H6PD,
NRP1, CXCR3, SDHD, GABARAP, BCL2L11, NT5E, LARS2, CSF1R, FGFR3, SPTAN1, COQ8A, NRCAM, LPL, IDH1, KBTBD13, EDNRB, UGT1A6, CDH1, ATP13A2, KLHL40, KCNC3, VAMP1, UGT1A4, SLC30A8, SMAD3,
PTPN1, FGF21, SOST, TNNT2, HPRT1, SLC17A8, G6PD, HSPA8, TRAK1, TGM2, COQ2, ERBB3, VRK1, UGT1A7, CD163, HTR1A, LOC102723407, UGT1A1, EIF2S1, KCNK2, ATL2, SYT1, IL3, BCR, SLC12A2,
KCNA4, CD300C, NRTN, IDH2, TOP1, ARG1, GEMIN2, NCS1, PLEKHG4, KLK3, CALB2, TRAF6, CAV2, CACNA1I, TUBB2A, TNFRSF10A, SGCB, MRC1, UGT1A8, PTPRN, UGT1A10, ANO5, LPIN1, PHOX2B, P2RX2,
GFRA1, ADA, GIP, PRKCA, PYGM, RTN4IP1, NTN1, CCL11, GBE1, ITGB1, TRPM3, TMPRSS2, VPS13A, SYNE2, MICU1, NRF1, LIF, MAPK14, PKM, PPIF, NBAS, PLEKHG5, RAB3GAP1, IGF2, BTD,
CLU, EIF2AK2, HARS2, BMP4, KCNJ11, CTDP1, PCNA, PFN1, IL1R1, HLA-DQB1, CHD7, CTSB, CYP1A2, FKTN, NR3C1, LDB3, CYP2C19, TPM2, POU3F1, DNER, ETFDH, CFL1, TUBB2B, TGM6, CACNA1G,
KCNK4, GFRA2, MAP1A, TPM3, SNPH, TBL1X, ENTPD2, IL22, LDLR, TRIM63, GABARAPL1, VCL, TFEB, KLC3, OXT, TUBA1A, DRD2, DTNA, KLC2, FGFR1, CD79B, TIA1, PF4, ATAD3A, GSTM1,
MATR3, MMUT, HLA-A, TRIM2, PLXND1, SCO2, IL2RA, SUCLA2, CACNA1C, CD55, ADCYAP1, PON1, ABCC8, MYH8, HDAC4, CDK4, STUB1, ALAS1, MAP2K1, UCP1, NAMPT, EARS2, ABCG2, IDO1, TEK,
CBS, DVL1, EGR1, COL6A1, IRS2, RASA1, CYP27A1, CHGA, GPNMB, VPS35, IL33, MAP3K5, NRXN1, SNCG, ALAD, IRAK1, SOCS3, PPARD, SLC26A4, AGTR1, RTN4R, TRPC6, TYR, KLHL11, BNIP3L,
DNAJB6, MCL1, HLA-DQA1, PMM2, NR2F1, SREBF1, NDUFA9, C5, MAPK1, UBA1, CLPP, XIAP, SLC30A10, PPY, SELP, HSPG2, PREPL, HNRNPA2B1, IFIH1, GNRH1, ATF4, CRBN, TNNT1, CTSD, RABIF,
PRF1, NANOG, CPT2, GABARAPL2, FST, HADHB, ERCC1, PHGDH, NOX1, G6PC2, DPYD, ERV3-1, ERVFRD-1, THBD, NOTCH1, CD79A, GRIN1, FDXR, FURIN, HSD17B4, GSTP1, CEP290, CAPN1, CDH23, ASPG,
GOLPH3, KCND3, TK2, SMCHD1, MRGPRD, PLA1A, OMG, PPP2R2B, KIF5C, LONP1, L1CAM, MTPAP, OTX2, SNRNP70, UBE4B, DNMT3A, TMEM11, CDH5, GZMB, TRPC1, STK11, APAF1, UQCRC2, THBS1, NGLY1,
GRN, PANX1, SUN1, NRAS, HSPD1, P2RX7, GJA3, PTPRU, MYO15A, PDHA1, ARRB2, CRYAA, BMP2, REL, CASP2, CD99L2, FOXC1, TGFA, MYF6, COCH, KCNH2, TNNT3, USH2A, UGCG, APEX1,
TNNI3, NKRF, SERPINA1, MYO5A, HSPB6, CYP19A1, KLC1, DIABLO, HNF1A, NDUFV1, KCNS1, HDAC2, BRCA2, MGLL, CACNA1D, TCF7L2, RETNLB, MCOLN1, LTF, DST, TECPR2, MMP1, MMACHC, CRX, GDF15,
KCNQ1, RELA, LCN2, G6PC3, FGFR2, STIM1, AP5Z1, LGALS3, EEA1, COL18A1, FCGR2B, HTR2A, SMAD4, RETN, DHODH, NEUROG1, NDUFS1, COL1A1, H2BC21, PDCD1LG2, ABCD1, ATP1A2, NRN1, SERPING1, ANK3,
IL6R, AQP1, CD1D, SLC5A1, ZMPSTE24, MARCHF5, CHIT1, POLR3A, DDHD1, VAMP2, EPRS1, NEUROG2, UNC13A, XRCC1, HDAC3, ALDH7A1, GRIA2, KITLG, COX4I2, IL9, CXCR5, CDH2, NUMB, CA2, ADGRG6,
MYCN, TSG101, SLC22A2, PHYH, TMEM70, APOH, RPGR, CACNA1F, EPHA5, MT1E, VSX2, SMPD1, BCL6, CHI3L1, COQ7, DDC, FGF1, CEL, ELANE, ASCL1, SLC6A2, ZFYVE27, ADI1, IL1RN, POTEF,
NUMBL, MDM2, ROBO3, DAB1, IGFBP3, CD63, NPC2, PTGS1, KCNB1, HCLS1, CTTN, FARS2, NDUFS7, PDK3, LTA, POLR3B, PSAP, EP300, IRF3, NTS, CHMP2B, COA7, CGAS, P2RY12, LIN28A,
RNASEH1, RUNX2, PCSK9, SMARCB1, FYN, AGO2, ACAD9, LTBP2, GJD2, SIX6, VIM, ESR2, COL6A3, MAPK11, CUL3, EIF4E, COL6A2, C5AR1, DROSHA, RBM8A, SRY, LRTOMT, LRP12, NARS2, SAG,
SLC1A1, BMP7, ATP7B, NPPA, ACADVL, CHN1, SOX9, CCR7, OLIG1, ACTG1, CTRB1, ANK2, TRPC5, MGME1, LYST, CFH, PDSS1, NPHS1, CDKN1A, CD276, FBN1, ATG12, ERBB4, TMCO1, FGF14,
CDS1, TSC2, KCND2, KIF5B, POU4F3, CNGB3, CLN3, MYO9A, VTN, SUCLG1, ERCC2, MET, KCNJ2, STAC3, CFAP410, TUBB4A, EFNA5, ELP6, TNFRSF17, CTRB2, NFE2, APCS, DCX, NCF1, C4B,
CAMK2A, NOD2, CREBBP, DUOX1, ECEL1, COL13A1, MYH1, GLO1, COX6A1, BCS1L, HSP90B1, GATA3, SLC2A3, CD1B, HSPA1B, KRT7, LEMD3, PTPN11, XPO1, KAT2B, ADORA2A, SLCO1B1, ELP3, SELL, OGA,
ARRB1, CTBP2, EDN3, SLC6A4, NKX2-2, MAP1S, KCNMA1, CXCL11, C1S, CDK1, ATP5F1A, FUNDC1, NOP56, RBP3, GFRA3, ADAM17, FLT3, FCGR2A, TUBA4A, IARS2, DHFR, NDUFA1, POMGNT1, TMBIM4, KCNQ3,
SEPTIN5, DCN, PLS3, BIRC5, VARS1, LBR, CD1E, CD46, CAMK4, LOXL1, DNMT3B, TYMS, DIAPH1, MYBPC3, NR3C2, CALCOCO2, FLNA, CYP2B6, CD1A, VANGL1, RPTOR, PRKG1, TGFB3, EIF2AK4, ANGPT2,
BEST1, POMT1, MAPK12, TERT, CXCR2, CD81, PGF, WARS2, PIEZO1, FOLH1, TCHP, GPR55, JAG1, SYNJ1, SDHC, ETFA, MERTK, TNFRSF13B, TBX21, MYH4, IKBKG, NRXN2, CALCA, RTN3, MUC1,
CD9, EWSR1, MEGF10, ROCK1, PGK1, WDR45, ECHS1, POLRMT, ICOS, ABCC2, IDE, PSMB8, DUOX2, FZD3, SCN4B, KLC4, MUL1, NAIP, CNGA3, CNR2, TOMM40, IBA57, TPMT, CD1C, HNRNPDL,
DKK1, EPHA4, PYGL, ELAVL1, PROM1, VEGFB, NAT2, UBE3A, CD82, XPA, YWHAQ, KIF1C, EZH2, PHB2, CAPN2, MSTO1, CAST, TYRP1, TUBB, TRPC3, NEDD4, PDSS2, AXL, GBA2, MSN,
HNF4A, SORT1, CLDN1, ADA2, RHOT2, HAMP, PYGB, RAB3GAP2, ABCC1, LDHA, CA4, CYP2E1, GPX4, CD33, IDO2, SPG21, TRPC4, CALCR, SLC18A2, TRMU, CHCHD4, NOG, MMEL1, SPARC, S1PR1,
RIPK1, PMAIP1, COL1A2, CAMK2G, FOLR1, GJC1, QARS1, POMT2, MTMR1, NIPA1, IL7R, HNRNPC, KRT76, WT1, MAPRE3, FAS, CLCN7, CD200, SUN2, PYY, CYBA, RDX, GPHN, AQP5, SIL1,
SLAMF7, ALPP, PDX1, MAPK13, STXBP1, RMDN3, TCIRG1, CLDN7, DHFR2, ALPL, PCSK5, NDUFAF5, WNT5A, SLC35A2, NOTCH3, TBCB, UCN, TMEM119, SRSF1, WASHC5, ERCC6, EPOR, DNA2, FNDC5, XPR1,
MBL2, UGT2B7, TOMM70, EDNRA, OGG1, TACSTD2, CAMKK2, HPGDS, ALDH18A1, CD47, ELP4, RTN2, RANBP2, KCNQ4, TRIM32, RAG1, PDK4, LRP1, HRAS, HTR3A, ADAM10, ANPEP, CXCL2, CHUK, MEFV,
MTMR14, RAB8A, AQP7, TMC1, COQ9, OCA2, LMOD3, PAX5, ENO1, GNAQ, ATPAF2, CD2, SYK, RELN, TARS2, DNAJC19, EZR, MECR, GTPBP2, CCPG1, PDE6B, ISCA2, CDK2, MX1, TPM1,
GJA5, ITGA4, WNT1, SAA1, COQ6, RAB3A, SRSF2, TNFRSF1B, PITX2, TGFBR1, IFNAR1, RIC8B, CHCHD2, TRAK2, STAT5B, ADAMTS13, VARS2, TBC1D15, CCL21, GSTZ1, EXOSC10, SLC32A1, KAT2A, CCNL2, SCO1,
CACNA2D1, CR2, LRP2, VEGFC, DNAJC5, MTMR6, GOT2, CHCHD3, FCGR1A, TBCE, SCN1B, PCDH15, CCL20, TRPM4, ATG14, PPARGC1B, MIP, NKX6-2, WNT3A, PC, AHR, LRPPRC, MAP1LC3A, FDX2, MTO1,
BANF1, PTK2, PPT1, EIF4EBP1, APOC3, HSPB7, CCR1, SLC25A1, NMNAT3, ROS1, OCM, ACAN, GRID2, GSDMD, NKX6-1, B4GALNT1, ARG2, CELSR1, HOXB1, COX8A, ELOVL4, ACTN2, TRPM7, LIPE, C3AR1,
SLC38A8, PSMA7, CEBPD, SGK1, MYL2, SPHK1, MICOS13, PURA, ITK, PTCH1, ACTN3, SIRT6, KRT20, NBR1, CBL, GUSB, FXR1, AIRE, PNPT1, TLR1, GLI1, RBFOX1, LIG3, EPHX2, SLC6A5,
MIF, DDHD2, ACP5, SPTSSA, ATP1A1, SDF4, TNFRSF9, CDKL5, ITGB2, STAT6, ESRRA, UCP3, COASY, PTPN22, TFB2M, JPH1, COX15, DUSP1, ANKRD6, CHEK2, HAGH, CD69, TNFRSF13C, A2M, ENDOG,
TNRC6A, LY86, GRB2, IRF4, LMX1B, TYK2, TCF4, ATP1A4, PTN, STAT5A, ACOX1, SAA2, IKZF1, MLN, FZD9, TIMP2, CCT4, VPS13C, ASAH1, MMP13, IL17F, PLIN1, KRT5, CASP7, UQCRFS1,
FGF23, TCAP, NT5C1A, GNB4, NDUFS8, CRYZ, SPART, P2RX1, FOXG1, RAD51, GRP, MYRF, TRH, HRH1, VPS13D, SLC22A5, MMADHC, GOLGA2, FBL, COX20, YIPF1, CTSL, ABHD12, HLA-DQA2, TPK1,
ADAM22, PEPD, PANK1, PRDX3, ATG16L1, RAB18, KHDRBS1, DGCR8, GRM2, EFNB2, ATP2A2, GAST, TLR8, CLDN11, NLRP1, SP7, SOX11, SUMO1, GIPC1, TFG, SERPINF1, ADCY10, TSEN54, FUT4, TNFRSF10B,
COL3A1, H2AC18, KCNH6, ATN1, UGT1A9, EPAS1, PEX7, EFNB1, H2AC20, IL31, HSPE1, EEF2, ANO10, HEYL, SGPL1, KIF11, NEUROG3, SCN7A, MFRP, KLHL41, RAB4A, THPO, SOCS1, IL11, CCL19,
COQ4, KCNK18, EIF2B5, TMPRSS3, IGF2R, SP1, CCL17, EEF1A1, TRPM1, RB1CC1, PFN3, OSTM1, RPGRIP1, GLRA1, YY1, COL4A1, NAAA, RUNX1, TBC1D24, MAVS, NDUFV2, PAX2, ELOVL5, PI3, ERLIN2,
RLBP1, CCR3, TUBA8, MAFB, ALOX15, SLC25A19, PRKDC, ELAVL2, ANXA2, MICU2, ETFB, PPP1R15A, EPG5, MAPK9, TBC1D20, CYP7B1, FABP4, MYMK, PFN4, TXN2, DHH, BCL2L2, CXCL5, GCLC, RHEB,
LTBP3, ADRB3, DARS1, MOBP, NUTM1, ACTC1, TCN1, MADD, SLC11A2, PDHX, ODF1, TCF3, CD74, EPB41, WIPI1, ADAR, NDUFAF6, MNX1, PRPH2, ALDH2, MGMT, ASB10, TLR5, HAVCR1, AKT2,
RAPGEF3, HTR1B, SIRT4, AGL, S1PR5, PDXK, RO60, ATAT1, EPHB2, F9, GLIS3, ADORA1, GLRX, ERAL1, HAVCR2, NOTCH2, OLR1, LAG3, CISH, GCH1, ACRV1, NDUFAF2, P4HB, PEX5, TGFBR2,
SSTR2, C1QA, ABCG1, VDAC2, KCNC1, PDGFB, TNFSF10, RAPGEF4, EXOSC3, GH1, FABP7, RYR3, H2AX, ZUP1, NPHS2, MITF, MYPN, STMN1, CHM, SP9, CLCN2, MEF2C, ANXA11, AQP2, DDX20,
GDF11, TMEM43, SLIT3, PPIA, NFATC1, PTGER4, CD7, RILP, ATOH1, SIX3, MANF, IKZF3, PPOX, ATP5F1E, ANXA8, CA6, LGI4, APOA2, SDHAF1, FLVCR1, SHC1, TARS1, COX5A, PNLIP, LY96,
COL2A1, COA3, KCNB2, ATG3, TMPRSS5, CD58, TRPM5, IRF7, ALPI, JAK3, USH1C, IL16, EMG1, ACVR2B, PRDX2, ATP8A2, EIF4G1, FKBP1A, FXR2, MAP3K12, ICMT, CCL7, UGT1A3, SLC12A7, RAB27A,
TBX1, PF4V1, TET2, CCR6, KCNQ5, CAGE1, SLAMF1, B3GAT1, AMPD1, GUCY2D, EIF2B1, NDUFB11, PDK2, APLN, PDE4A, IARS1, EPHA1, FBXL4, PRKAG2, LYN, SLC52A1, AIPL1, GFPT2, CYP2U1, GAA,
G3BP1, TACO1, FLNB, PRKD1, KCNC4, POU3F2, VIPR2, LCK, FBLN5, PAX4, ATG13, NR1I2, FEN1, BSG, CA3, NKX2-1, NARS1, ETHE1, RIPK3, NTSR1, NDUFAF1, FLT4, ZNF569, CCNB1, PNMA3,
TOR1AIP1, SLC31A1, CLN6, SRF, EFNB3, ACADM, SERAC1, ATP5F1B, GABBR1, USP14, ANXA1, AGTR2, NR1H4, P2RY2, TXNRD2, LIMK1, WAS, E2F1, AGK, SLC22A4, HBEGF, TFB1M, BGN, COQ8B, PTGFR,
TNFAIP3, SIX1, NAGLU, NEMF, ZNF436, ELP2, JPH3, PIK3R4, SPEG, F7, ALPG, GADD45A, CALCRL, CEP70, RAMP1, CDKN1B, PLK1, CLDN19, CD24, GADD45G, CREM, ZNF763, MLH1, BDKRB1, GRK2,
PDPN, REV3L, COX6B1, PRKCE, KL, ALMS1, ZNF629, CEBPA, KCNK10, HNRNPH2, ANG, C1R, AMBRA1, ZNF501, DLG1, ZNF44, OGDH, CHRM1, TNNI2, CD209, NELFCD, ASIC2, STK39, CADM4, SALL4,
FIP1L1, CDK6, SLC9A1, TMEM97, LPIN2, RNF170, ATRX, TOMM22, SP6, S1PR3, PIWIL1, LAP3, AQP9, ISCU, SLC6A1, SHBG, SMARCA4, UGT2B11, SIRT5, UGT2B4, CFB, NLRC4, ARL6IP1, HNRNPH1, HBB,
AIM2, LARS1, LZTR1, NEDD4L, UGT1A5, TMEM126B, SEMA6A, FOXD3, PRRT2, PIWIL4, UGT8, OCRL, MACF1, CASP6, HAO1, SLC12A4, DACT1, AOC3, SLC25A20, CCRL2, TRIM33, NPM1, GZMM, NAPEPLD, CTCF,
UGT2B15, TOP2A, TIMM17A, UGT2A2, FAP, PCDH11X, UGT2B10, ACKR1, MEF2A, STRC, IGFBP2, MYT1L, RELB, GC, RIMS1, PABPC1, STAT2, ORM1, CTSK, SMAD7, PTGDS, PARS2, ITGB3, CRYBB2, REEP2,
POSTN, CCL1, ILK, PNPLA2, ESCO2, H4C6, SERPINA3, TLN1, ZPR1, KIFBP, ADM, YIPF2, RAB39B, VPS26A, GLS2, STX17, RBM20, RRM1, CCL22, CTH, TNNC2, MYH9, NAXE, SCT, REST,
DDOST, SEC62, AQP3, NR2E3, SNAI1, PYROXD1, SLC47A1, CEBPB, SOX3, HRH2, UGT2A3, UGT2B28, UGT2B17, TRAPPC11, GHR, COXFA4, HOMER3, PRKCD, FKBP4, NDUFA12, MYL3, SREBF2, AKT3, VEGFD, WNT7A,
GPAA1, ESX1, CELF2, LARGE1, SLC6A6, SLC8B1, SERPINA6, BRD4, TTBK2, CASK, ALCAM, AP4M1, CDA, FRG1, ENTPD1, SYNC, MLKL, MEF2D, HLA-C, KCNJ18, LPIN3, MMP7, RAC2, ATP1B1, CHEK1,
ACVR1, CARD16, SORL1, TEX264, TEKT3, SPN, ASIC1, NUBPL, SPHK2, CA1, SLC16A1, H4C7, CA8, UQCRC1, CAMP, CDX2, POMK, CXCR1, PDE10A, NOVA1, MTTP, PSMB9, CCDC78, ADIPOR1, PROK2,
CLEC7A, DNAJC3, SRBD1, CASQ1, SKP1, TCN2, SLCO1B3, S1PR2, XRCC6, STRAP, CAMK2B, SEC61A1, FTL, ATAD3C, ZC4H2, STX1A, ATP5IF1, ORM2, RILPL1, TYRO3, PXN, AIMP1, SHANK3, DISC1, GALR1,
BMP8A, ITGA7, TFAP2A, TUB, GJB4, ATG9A, BDKRB2, RAG2, WHRN, ERCC8, RGMA, TLCD3B, TAX1BP1, TRPV5, TBR1, ENPP2, SIX5, IRF5, TRMT5, DVL2, MC4R, RPS6, LPAR1, RICTOR, PLAU,
PYCARD, POU3F4, CDKN2B, DEGS1, ACTG2, HDAC8, COL11A1, SNAP23, GABBR2, EGR3, SARS2, TUBB6, SARS1, TPI1, MMP14, SSPN, NAB1, ZNF77, ARSL, CRYGS, GLS, PRSS12, CTSG, FTO, TNFRSF4,
UNC13B, PTX3, EIF2B4, MYO6, RAB6A, DPM2, TMC6, OXCT1, TOP1MT, TARS3, TRDN, DDIT4, VPS13B, TEFM, DNAJC13, CLTCL1, APPL1, NR4A2, TDP2, DPM1, CCL26, MORC3, SERPINF2, MYBPC1, NEO1,
LOXHD1, ROCK2, MMP8, GRM3, ARNT, ADORA3, CFLAR, HDAC11, AURKA, SPRED1, MCAT, AXIN1, TUBB4B, MAPK7, STAT4, SIRPA, RNASE2, NDUFS6, ARF1, CTSA, PFKM, MRPS7, PTRH2, PMEL, SIGLEC1,
ANO1, RS1, GATA4, CHKB, MRPL47, PTBP1, HEPACAM, IRF1, MSH2, HLA-G, TLN2, NDUFA5, ISG15, MSH6, SEPTIN3, SUMF1, PRKCZ, TMPRSS4, NECTIN1, FADD, TIMP3, PLEKHM1, HRH3, MAPK8IP3, GNAO1

Gene list: Neuropathy
A nervous system disease that is located in the nervous system. (Experimental Factor Ontology, EFO_0004149)
